Phenotype: Pierre-Robin sequence
Species: Homo sapiens
Database: Human Phenotype Ontology gene annotations
Description: Pierre Robin malformation is a sequence of developmental malformations characterized by micrognathia (mandibular hypoplasia), glossoptosis and cleft palate.
Identifier: HP:0000201
Synonyms: Pierre Robin sequence; Pierre-robin anomaly; Pierre-robin deformity; Pierre-robin malformation; Robin sequence
Parent terms: is a Abnormal oral morphology

Genes with this phenotype in their diseases (38):
- AMER1 (APC membrane recruitment protein 1): osteopathia striata with cranial sclerosis (OMIM:300373)
- ANKRD17 (ankyrin repeat domain 17): Chopra-Amiel-Gordon syndrome (OMIM:619504, 2/34)
- BMP2 (bone morphogenetic protein 2): short stature, facial dysmorphism, and skeletal anomalies with or without cardiac anomalies 1 (OMIM:617877, 3/11)
- BUB1 (BUB1 mitotic checkpoint serine/threonine kinase): microcephaly 30, primary, autosomal recessive (OMIM:620183, 1/2)
- CAPRIN1 (cell cycle associated protein 1): neurodevelopmental disorder with language impairment, autism, and attention deficit-hyperactivity disorder (OMIM:620782, 1/12)
- COG1 (component of oligomeric golgi complex 1): COG1-congenital disorder of glycosylation (OMIM:611209, 1/2); COG1-CDG (ORPHA:263508, frequent)
- COL11A1 (collagen type XI alpha 1 chain): Marshall syndrome (OMIM:154780, 4/9)
- COL11A2 (collagen type XI alpha 2 chain): otospondylomegaepiphyseal dysplasia, autosomal recessive (OMIM:215150); otospondylomegaepiphyseal dysplasia, autosomal dominant (OMIM:184840)
- COL2A1 (collagen type II alpha 1 chain): Stickler syndrome type 1 (OMIM:108300, 2/25); Achondrogenesis type 2 (ORPHA:93296, frequent); Kniest dysplasia (ORPHA:485, occasional); 1 more
- DGCR2 (DiGeorge syndrome critical region gene 2): velocardiofacial syndrome (OMIM:192430)
- DGCR6 (DiGeorge syndrome critical region gene 6): velocardiofacial syndrome (OMIM:192430)
- DGCR8 (DGCR8 microprocessor complex subunit): velocardiofacial syndrome (OMIM:192430)
- EIF4A3 (eukaryotic translation initiation factor 4A3): Richieri Costa-Pereira syndrome (ORPHA:3102, frequent); Richieri Costa-Pereira syndrome (OMIM:268305, 22/28)
- ESS2 (ess-2 spliceosome associated protein): velocardiofacial syndrome (OMIM:192430)
- FLNA (filamin A): Otopalatodigital syndrome type 2 (ORPHA:90652, frequent)
- GRB10 (growth factor receptor bound protein 10): Silver-Russell syndrome due to maternal uniparental disomy of chromosome 7 (ORPHA:96182, occasional)
- GTF3C3 (general transcription factor IIIC subunit 3): neurodevelopmental disorder with dysmorphic facies, brain anomalies, and seizures (OMIM:621201, 2/12)
- KCNK4 (potassium two pore domain channel subfamily K member 4): facial dysmorphism, hypertrichosis, epilepsy, intellectual/developmental delay, and gingival overgrowth syndrome (OMIM:618381, 1/3)
- KIF15 (kinesin family member 15): braddock-carey syndrome 2 (OMIM:619981, 1/1)
- LRRC7 (leucine rich repeat containing 7): autosomal dominant intellectual developmental disorder 77 (OMIM:621415, 1/1)
- MAP3K7 (mitogen-activated protein kinase kinase kinase 7): frontometaphyseal dysplasia 2 (OMIM:617137, occasional)
- MYMK (myomaker, myoblast fusion factor): Carey-Fineman-Ziter syndrome (ORPHA:1358, very frequent); Carey-Fineman-Ziter syndrome 1 (OMIM:254940)
- MYMX (myomixer, myoblast fusion factor): Carey-Fineman-Ziter syndrome (ORPHA:1358, very frequent)
- NEDD4L (NEDD4 like E3 ubiquitin protein ligase): periventricular nodular heterotopia 7 (OMIM:617201, 1/7)
- PGM1 (phosphoglucomutase 1): PGM1-congenital disorder of glycosylation (OMIM:614921, 16/32)
- PIGA (phosphatidylinositol glycan anchor biosynthesis class A): multiple congenital anomalies-hypotonia-seizures syndrome 2 (OMIM:300868, 1/7)
- RBM10 (RNA binding motif protein 10): TARP syndrome (ORPHA:2886, very frequent)
- RPL17 (ribosomal protein L17): Diamond-Blackfan anemia 22 (OMIM:621262, 1/10)
- SATB2 (SATB homeobox 2): SATB2-associated syndrome due to a chromosomal rearrangement (ORPHA:251028, occasional); chromosome 2q32-q33 deletion syndrome (OMIM:612313, 1/1)
- SCUBE3 (signal peptide, CUB domain and EGF like domain containing 3): short stature, facial dysmorphism, and skeletal anomalies with or without cardiac anomalies 2 (OMIM:619184, 2/14)
- SLC10A7 (solute carrier family 10 member 7): short stature, amelogenesis imperfecta, and skeletal dysplasia with scoliosis (OMIM:618363, very rare)
- SLC35B2 (solute carrier family 35 member B2): leukodystrophy, hypomyelinating, 26, with chondrodysplasia (OMIM:620269, 1/2)
- SNRPB (small nuclear ribonucleoprotein polypeptides B and B1): cerebrocostomandibular syndrome (OMIM:117650, 14/16)
- TBX1 (T-box transcription factor 1): velocardiofacial syndrome (OMIM:192430)
- TGDS (TDP-glucose 4,6-dehydratase): Catel-Manzke syndrome (OMIM:616145, 7/7)
- UBR5 (ubiquitin protein ligase E3 component n-recognin 5): neurodevelopmental disorder with speech delay and behavioral abnormalities (OMIM:621372, 9/9)
- YY1 (YY1 transcription factor): Gabriele de Vries syndrome (OMIM:617557, 1/7)
- ZFX (zinc finger protein X-linked): intellectual developmental disorder, X-linked, syndromic 37 (OMIM:301118, 1/18)

Genes in whose patients this phenotype was looked for and not seen (2):
- COL11A1 : Stickler syndrome type 2 (OMIM:604841, 0/1)
- COL9A2 (collagen type IX alpha 2 chain): Stickler syndrome, type 5 (OMIM:614284, 0/8)
